proton-transporting ATP synthase activity, rotational mechanism
Gallus gallus, Gene Ontology annotations

Enables the synthesis of ATP from ADP and phosphate by the transfer of protons from one side of a membrane to the other by a rotational mechanism driven by a gradient according to the reaction: ADP + phosphate + 5 H+(out) => ATP + H2O + 4 H+(in).

Identifier: GO:0046933
Synonyms: hydrogen ion transporting ATP synthase activity, rotational mechanism
Parent terms: is a proton channel activity; is a ligase activity
Aspect: molecular function
Evidence codes: IBA biological aspect of ancestor; IEA electronic annotation; ISS sequence or structural similarity

Genes annotated directly (13):
- ATP5B (ATP synthase, H+ transporting, mitochondrial F1 complex, beta polypeptide): contributes to, IBA; IEA | enables, IEA; ISS
- ATP5C1 (ATP synthase, H+ transporting, mitochondrial F1 complex, gamma polypeptide 1): contributes to, IBA; IEA | enables, IEA
- ATP5D (ATP synthase, H+ transporting, mitochondrial F1 complex, delta subunit): contributes to, IBA; IEA | enables, IEA
- ATP5E (ATP synthase, H+ transporting, mitochondrial F1 complex, epsilon subunit): enables, IEA
- ATP5F1AW (ATP synthase F1 subunit alpha W chromosome): enables, IEA
- ATP5F1AZ (ATP synthase F1 subunit alpha Z chromosome): contributes to, IBA | enables, IEA
- ATP5H (ATP synthase, H+ transporting, mitochondrial Fo complex subunit D): contributes to, IBA; IEA
- ATP5J2 (ATP synthase, H+ transporting, mitochondrial Fo complex subunit F2): contributes to, IBA
- ATP5L (ATP synthase, H+ transporting, mitochondrial Fo complex subunit G): contributes to, IBA
- ATP5O (ATP synthase, H+ transporting, mitochondrial F1 complex, O subunit): contributes to, IBA; IEA | enables, IEA
- ATP5PB (ATP synthase peripheral stalk-membrane subunit b): contributes to, IBA; IEA
- MT-ATP6: contributes to, IBA; IEA
- MTNAP1 (mitochondrial nucleoid associated protein 1): contributes to, IBA
